Organism: Homo sapiens
Source: GenCC gene-disease validity submissions

Genes (1):
- LMNA (lamin A/C): supportive (autosomal dominant, Orphanet) PMID:18551513

Disease: congenital muscular dystrophy due to LMNA mutation
Identifier: MONDO:0013178
